Organism: Homo sapiens
Source: Enrichr library ARCHS4 TFs Coexp
Set type: genes whose expression correlates most with the named gene across public RNA-seq samples
Resource: http://amp.pharm.mssm.edu/archs4

Genes (299):
A1BG AAAS ABCC6P2 ABRAXAS1 AC004076.7 AC007906.1 AC007919.18 AC012354.8 AC027612.6 AC108868.3 AC125634.1 AC126544.4 ACBD7 ACVR2A AFF2 AGKP1 AKAP9 AKIP1 AL590235.1 ANKRD36B ANTXR2 ARMH4 ASB18 ASNSD1 ASRGL1
ATP1A4 ATP5PBP5 ATPAF2 BAZ2B BCS1L BEX1 BRD8 BTF3L4 C1orf167 CATIP CCDC127 CCDC88A CCDC90B CCNH CCP110 CD200 CDIN1 CDKL3 CEP170P1 CFDP1 CFL1P1 CHRM5 CIART CLCC1 CLCN3P1
CLDN10 CNEP1R1 CNOT10 COA3 CPLANE1 CRB1 CRMP1 CTC-543D15.1 CTD-2192J16.20 CTD-2547E10.6 CTD-2554C21.2 CTSLP2 CZIB DDX10 DDX18P5 DDX50P1 DENND5B DNMT3A DPY19L4 DPYSL2 EDC3 EEF1A1P3 EFCAB3 EIF1B EIF4E
ENO1P3 ENPP7P10 FAM117B FAM171B FAM227A FAM81A FBXL18 FBXL2 FBXO43 FBXW12 FDX1P1 FER FGF12 FMO4 FNBP1L FOXG1 FRG1HP FXN GABPB2 GABRG2 GEMIN8P4 GGNBP1 GGNBP2 GLB1L3 GLUD1P2
GOLGA1 GPR22 GSTM3 GYG2P1 HAUS1 HBS1L HIGD1AP16 HMGCR HNRNPA1P70 HPF1 HRCT1 HSF2 HSPE1-MOB4 IARS2P1 ING4 INSL6 IP6K2 IQCK IST1 KIF18A KLHL23 KLHL7 KRABD2 KRT17P2 LAS1L
LDHAL6CP LINC00431 LLNLR-285B5.1 LMNTD1 LRRC49 LRRTM2 MAGED2 MAGEE2 MANEAL MANSC1 MAP1B MAPK1IP1L MAS1 MATCAP2 MB21D2 MEAK7 MGAT4C MLF1 MLIP MLLT11 MPZL1 MRAP2 MRLN MRPL48 MRPL49
MRPL57 MSANTD3-TMEFF1 MTCO1P18 N4BP2L2 NAP1L6P NBEA NF1P8 NMT2 NREP OFCC1 OR51J1 ORC3 OSGEP PAAF1 PATE4 PCDHGA8 PCID2 PHIP PNPT1 POU5F2 PPP1R9A PROKR1 PRPSAP2 PTBP2 PTGFR
PTMAP1 RAE1 RANBP17 RBM11 RBM4 RBM4B RP1-217P22.2 RP1-76C18.1 RP11-144C15.1 RP11-15B24.5 RP11-168A11.4 RP11-216N14.7 RP11-280O24.3 RP11-333E13.4 RP11-33B1.1 RP11-346M5.1 RP11-359H18.2 RP11-386I23.1 RP11-397E7.1 RP11-460G11.2 RP11-474L23.3 RP11-492D6.3 RP11-507K13.6 RP11-51L5.3 RP11-586D19.1
RP11-624J6.2 RP13-198D9.4 RP13-33H18.1 RP13-512J5.1 RP13-726E6.2 RP3-449O17.1 RP4-545C24.5 RP4-559A3.7 RP5-877J2.1 RPL21P23 RPL23AP59 RPS20P24 RPS26P52 RPSAP11 RPSAP13 RSF1 RSPRY1 SFT2D3 SFXN2 SIGLEC11 SINHCAFP2 SLC22A14 SLC22A25 SLC25A24P2 SLC25A34
SLC25A39P1 SLC25A6P2 SLC30A2 SLC41A3 SLC71A3P SLF2 SLITRK3 SMAP1 SOX4 SPATA6 SPATA7 SPDYE11 SPDYE3 SRGAP3 SRSF9P1 STK33 STMN1 SUCLG2P4 SUGT1 SYNJ2BP-COX16 THAP6 TM2D3 TMEM105 TMEM25 TOMM40L
TRIM45 TRMT9B TTC3 TTC6 TUBA1A TUBE1 TULP4 USP31 VDAC1P7 VENTXP4 WDR73 XKR5 ZBED8 ZBTB37 ZC4H2 ZDHHC17 ZIK1 ZMYND19P1 ZNF135 ZNF138 ZNF280C ZNF300P1 ZNF334 ZNF347 ZNF396
ZNF415 ZNF426 ZNF429 ZNF442 ZNF461 ZNF471 ZNF486 ZNF512 ZNF528 ZNF544 ZNF562 ZNF626 ZNF641 ZNF738 ZNF766 ZNF776 ZNF786 ZNF81 ZNF814 ZNF821 ZNF880 ZNF891 ZSWIM5 ZSWIM6

Set: ZNF133 human tf ARCHS4 coexpression
